# PMC5058651-oncotarget-07-29901-s003.xlsx-SLC Fami UP-Unnamed 0

Organism: Homo sapiens
Source: Enrichr library Rummagene signatures
Set type: gene sets mined from supplementary tables of open-access papers
Resource: https://rummagene.com/

Labelled up (43):
- SLC11A1 (solute carrier family 11 member 1)
- SLC12A5 (solute carrier family 12 member 5)
- SLC16A1 (solute carrier family 16 member 1)
- SLC16A3 (solute carrier family 16 member 3)
- SLC16A6 (solute carrier family 16 member 6)
- SLC17A9 (solute carrier family 17 member 9)
- SLC19A1 (solute carrier family 19 member 1)
- SLC1A3 (solute carrier family 1 member 3)
- SLC1A4 (solute carrier family 1 member 4)
- SLC20A1 (solute carrier family 20 member 1)
- SLC25A37 (solute carrier family 25 member 37)
- SLC25A43 (solute carrier family 25 member 43)
- SLC28A3 (solute carrier family 28 member 3)
- SLC2A1 (solute carrier family 2 member 1)
- SLC2A10 (solute carrier family 2 member 10)
- SLC2A14 (solute carrier family 2 member 14)
- SLC2A3 (solute carrier family 2 member 3)
- SLC2A6 (solute carrier family 2 member 6)
- SLC30A10 (solute carrier family 30 member 10)
- SLC34A2 (solute carrier family 34 member 2)
- SLC35G2 (solute carrier family 35 member G2)
- SLC38A5 (solute carrier family 38 member 5)
- SLC43A3 (solute carrier family 43 member 3)
- SLC4A10 (solute carrier family 4 member 10)
- SLC52A1 (solute carrier family 52 member 1)
- SLC52A2 (solute carrier family 52 member 2)
- SLC6A11 (solute carrier family 6 member 11)
- SLC6A15 (solute carrier family 6 member 15)
- SLC6A5 (solute carrier family 6 member 5)
- SLC6A7 (solute carrier family 6 member 7)
- SLC7A1 (solute carrier family 7 member 1)
- SLC7A11 (solute carrier family 7 member 11)
- SLC7A3 (solute carrier family 7 member 3)
- SLC7A5 (solute carrier family 7 member 5)
- SLC8A3 (solute carrier family 8 member A3)
- SLC9A7 (solute carrier family 9 member A7)
- SLC9B2 (solute carrier family 9 member B2)
- SLCO1A2 (solute carrier organic anion transporter family member 1A2)
- SLCO1B1 (solute carrier organic anion transporter family member 1B1)
- SLCO1B3 (solute carrier organic anion transporter family member 1B3)
- SLCO1B7 (solute carrier organic anion transporter family member 1B7 (putative))
- SLCO4A1 (solute carrier organic anion transporter family member 4A1)
- SLCO5A1 (solute carrier organic anion transporter family member 5A1)

Study: PMC5058651
